manchette assembly
Sus scrofa, Gene Ontology annotations

The aggregation, arrangement and bonding together of a set of components to form a manchette.

Identifier: GO:1905198
Synonyms: manchette formation
Parent terms: is a cellular component assembly; part of spermatid development
Aspect: biological process
Evidence codes: IBA biological aspect of ancestor; IEA electronic annotation

Genes annotated directly (1):
- MEIG1 (meiosis/spermiogenesis associated 1): involved in, IBA

Genes annotated directly: involved in, IEA (5):
- SPAG17 (sperm associated antigen 17)
- PFN4 (profilin family member 4)
- STK33 (serine/threonine kinase 33)
- CCDC181 (coiled-coil domain containing 181)
- CCDC146 (coiled-coil domain containing 146)
